Organism: Caenorhabditis elegans
Source: WormBase development annotations

Genes expressed at this stage: WBPaper00040986 (79):
T22C8.3, C25D7.10, lin-11, myrf-2, moe-3, egl-27, attf-4, mab-5, saeg-2, nhr-49, pbrm-1, tbx-35, nhr-23, pgp-3, dpy-31, dsl-1, pros-1, fkh-4, tbx-8, swsn-7, eef-1A.1, elt-1, tps-2, mir-57, sdz-28,
egl-5, ama-1, mep-1, R144.3, nhr-69, tbx-11, pha-4, lin-26, nhr-171, rbm-26, dhhc-10, ceh-41, cnd-1, F16B12.6, glp-1, unc-130, madf-10, lsy-27, nhr-67, B0310.2, cdc-5L, hlh-16, ceh-32, ceh-36, tbx-9,
hlh-3, ceh-43, lin-32, rad-54.L2, nhr-2, nhr-68, F21D5.9, gadr-1, mnm-2, C50F7.5, die-1, eor-1, pal-1, nfyb-1, nhr-25, ceh-16, tlp-1, alr-1, elt-6, sma-9, sup-37, zip-8, ges-1, lin-39, dpl-1,
ceh-6, cep-1, ceh-21, vab-7

Life stage: 283 min post first-cleavage Ce
The time period encompassing the 283rd minute post first cleavage at 20 Centigrade with respect to Sulston's lineage tree.
Identifier: WBls:0000394
Parent terms: is a occurrent; is a C. elegans life stage occurring during gastrulation; part of gastrulating embryo Ce
